microRNA set: Response to Cytokine
Species: Homo sapiens
Database: miEAA, TAM Function precursor

microRNAs (5):
- hsa-mir-210
- hsa-mir-126
- hsa-mir-1246
- hsa-mir-141
- hsa-mir-155
